Set: PMC3213765__F20
Species: Homo sapiens
Database: Harmonizome dataset PFOCR Pathway Figure Associations 2024
Description: Shh and BMP signaling (Pathway Figure Optical Character Recognition, )
Study: PMC3213765
Link: https://pfocr.wikipathways.org/figures/PMC3213765__F20.html
Set type: pathway
Association: protein-pathway associations extracted from figures in published literature
Measurement: association by literature curation

Genes (7):
- ATOH1 (atonal bHLH transcription factor 1)
- BMP2 (bone morphogenetic protein 2)
- ID1 (inhibitor of DNA binding 1)
- ID2 (inhibitor of DNA binding 2)
- MB (myoglobin)
- MYCN (MYCN proto-oncogene, bHLH transcription factor)
- SHH (sonic hedgehog signaling molecule)
